# CD14++CD16- monocyte, Blood

Organism: Homo sapiens
Source: CellMarker 2.0
Tissue: Blood
Condition: normal

Marker genes (2):
- CD14 (CD14 molecule): experiment (PMID 19001052)
- FCGR3A (Fc gamma receptor IIIa): reported as CD16; experiment (PMID 19001052)

Cell Ontology: CL:0002057
Papers: Different functions of monocyte subsets in familial hypercholesterolemia: potential function of CD14+ CD16+ monocytes in detoxification of oxidized LDL. FASEB journal : official publication of the Federation of American Societies for Experimental Biology 2008 (PMID 19001052)
